# r8 part of basolateral reticular formation

Organism: Mus musculus (genes given as human orthologs)
Source: Harmonizome dataset Allen Brain Atlas Adult Mouse Brain Tissue Gene Expression Profiles
Set type: tissue
Association: gene-tissue associations by differential expression of gene across tissues
Measurement: gene expression by in situ hybridization

High expression (747):
BTBD6, TPI1, ZP2, REEP1, TSTD1, C2CD4A, MS4A6A, NFE2L1, DHX37, STOX1, WNT2B, MRPL33, PSPN, WNT4, GPHA2, MRPL30, ACTA1, COPS9, GP9, TWNK, SCN9A, FGF20, E2F6, CLN8, WDFY4,
PRKAB1, NDUFV2, ENGASE, SYCP3, C8orf74, DNAI7, FAM90A1, MSGN1, ASB11, ANGPTL6, GTF3A, SLC25A5, TRIM35, TAS2R16, IRGM, COQ5, HMX1, ADGRE1, DOK4, TMCO5A, PAK4, AXIN1, PPHLN1, AMPH, FBXO44,
NOD2, WDR89, GPR183, POLR3A, CHP1, ING1, CMAS, ATXN1, PTPRT, OLA1, ZNF559-ZNF177, CPLX1, NAIF1, KLC2, OR13G1, SNX8, TIGD4, MTDH, DDIT4, ATP6V1E1, ATP6AP1, NOP9, CDCA4, DDX60, SNURF,
RGS19, KIF26B, DCN, KCNA7, TMED5, PHKG1, SLC16A6, PARP16, MAPK12, KDM5D, ATP6V0B, CADPS, SIGLEC9, SPOUT1, MOB3C, JUNB, SPDL1, AASS, RBIS, MAP7D1, ZNF362, NFKB1, JAK3, RPL14, BCKDK,
SMG8, RBMS1, CDC34, TAT, ZNF618, DHRS7, SRMS, RHOV, TBX15, EXOSC1, STMN3, PCYT1B, MALL, NFE2L2, PLEKHS1, PJA1, SCAND1, HYCC2, TBC1D15, SEZ6L2, KGD4, DNAJC21, NRCAM, XIAP, SLC6A14,
GDI2, METTL24, GPR157, WNT10B, ZFP69, TRMT10A, GGT6, SLC9A6, KLHL24, ST3GAL3, RSPO3, MUL1, ABTB2, PRELID3A, PEX6, ACRBP, HILPDA, ADORA3, KLC1, FOLR2, SLC4A8, SAXO4, PAQR7, NACA, MOAP1,
TIPRL, TSC22D1, CDC42BPB, ACBD3, ZMPSTE24, ASIC5, TNNT2, PRRX2, RTKN, SAT2, ATP4A, ZNF329, SETBP1, MARF1, WDR72, PRAF2, FSHB, ATG14, KHK, BORCS8, ADCYAP1R1, KRT28, VSNL1, TRDN, FOXR1,
CNIH1, DPYSL4, STOML2, OAS3, CDKN2D, PAK2, UFC1, KLF1, DRC3, CPLANE2, F11, THTPA, UBE3C, SLC38A1, IL12RB1, SLC9A8, RASSF5, ST8SIA4, LAMP1, AANAT, USP5, MAP4K5, TAS2R60, CCDC34, SCFD1,
PTER, OR13A1, ETHE1, SHE, DHX9, TUBB4A, NFX1, RPL35A, H3C8, SART3, HMGXB3, SLC2A3, PRSS42P, VEGFD, SLC35B3, TIMM13, PSMC1, PPP2R3C, DOCK8, SPRYD3, RBM38, LYZL6, HAPLN1, WDR70, MEFV,
SMPX, ASPNAT, MTF1, RAP2C, TMEM252, ARHGEF1, WDR27, MFSD6, RGSL1, MTMR2, RAB32, COX5A, SMG9, RCL1, STAB2, PSMD11, SYAP1, DIPK1A, ANAPC2, PRPF18, MT-ND3, PILRB, CCT4, MYB, TUT1,
PLG, PYGO2, SUMO1, PAQR3, CCS, SMYD4, IKBKB, SGF29, IL18RAP, PIK3CA, S1PR4, C1orf74, CYTH1, FCGBP, BICDL1, GNA14, POU2F3, UBE2N, EIF4B, RIC3, LSP1, PIGX, TAS2R1, HAO1, AGPAT4,
SPACA4, ECM1, AKAP11, FTO, ARHGAP35, SLC11A2, HLA-A, DTX3, SCARB1, DMRTA1, CBY2, BCAS3, SMURF1, CAPN3, VTA1, EIPR1, GPX7, SIAH3, RCC1L, ATP5IF1, MC3R, SAR1B, CASP8AP2, CRPPA, GPAT4,
KCNG1, DNAJB14, NTF4, WDTC1, SLC20A1, PNPO, ATP6AP2, PRKAR1B, ABCA7, KRT73, LOC100505478, FMN1, SLC5A1, ELOC, NDUFB10, CBY3, TTC9C, NOX3, BCL6B, ENY2, ARHGEF37, ADAMDEC1, SAMD3, MMP19, EEF1E1,
MFAP4, BIK, F2RL3, SCOC, REEP6, CYP2R1, ANKIB1, RDH16, MYBL2, RUSF1, VNN1, METTL14, TEAD4, SLC25A12, ANKRD46, TMC3, TIRAP, VPS35L, ANKAR, SRPRB, SLC15A5, FRMD4B, MRE11, SGCB, POC1B,
SURF1, GPHB5, FAM111A, TMEM150C, TMEM230, GHSR, APLF, CCM2, NDRG4, ZIK1, ANKRD33, KCTD5, OCIAD1, SNAPIN, SPICE1, MRPS21, ZNHIT1, CBX8, NCAPD2, NPVF, CRYGS, IL17F, LILRB4, RPL13A, PKD1L3,
COL2A1, NR1D1, BCAS2, LUM, PLAAT5, DNAJB12, MIF, SHH, SCPEP1, DCAF8, ELOF1, ETV3, TSC22D4, BEST2, RDX, COMMD9, GJD2, TCF25, TMTC2, TMEM25, PMEL, FLT1, MRFAP1, CDC50A, PTCD2,
NKIRAS2, MRPS7, NEU2, DND1, C12orf43, VPS37A, MYL6, CAMK2G, ZNF358, RPAP1, MYC, PLK3, PDE8A, OR4M1, VCP, DPYSL2, APBB1, NPDC1, LRSAM1, KRT4, FAM149B1, AKR1C3, TAF1D, LNPEP, ZFP1,
NSG1, GNG3, EPS15, ASB9, ARHGDIG, BPIFA3, ATOX1, CABP4, NAE1, CENPF, TSSK1B, FNDC11, NRG3, DUS1L, TNFRSF11B, APH1A, VEPH1, GTF3C6, FANCE, SNAP91, MOSPD3, BSG, HLCS, DNMT3A, ISG15,
ATP4B, EPGN, TAS2R38, TNFSF18, ARL5B, STAMBPL1, KLF7, COXFA4, LMNB1, ZNF654, MCC, HSPD1, HSPA14, ABCD4, TNFRSF21, LCOR, COQ3, FAM89A, CCR6, SLC6A15, SEMA4A, DPP6, ZZZ3, PGC, SLC35B4,
UBQLN1, RELB, PPIA, YIF1B, ERI2, VAMP5, SLC27A4, PIP5KL1, IZUMO3, CIB3, HTR7, SLC18A1, ZNF800, MS4A13, HMGA1, HECTD2, TRIP4, FSIP2, TAL2, MNS1, TYR, SLC44A3, CD48, DDT, APLNR,
SULT4A1, ZNF2, RGS10, CDCP2, AHSG, OR4C3, HDLBP, FJX1, TAS1R3, KARS1, NUDCD2, PRUNE2, USP18, RAB13, TLK2, SMG6, FBXO17, CHCHD2, ETNK1, RPL27A, APOBEC4, SNF8, GABARAP, SLC12A8, CCDC185,
MCM9, SLBP, GHITM, HSD17B7, GALNT12, PTPRM, DLX2, CDC20, ASB6, GRIN3B, IFT22, LY6G6D, FEZ2, LGALS9B, C9orf72, YIPF7, WDR31, METTL6, SLC39A14, HERC6, UTS2B, C1QL4, URB2, XPNPEP2, AQP11,
FAM163A, PSMC6, PHOX2A, MMP3, DHDDS, KAT5, NR4A2, AEN, TOP2A, EI24, ALMS1, C4orf50, RTN2, UBR4, JUN, TSACC, CYP1B1, CRLF2, RNF208, DCK, TAPBP, MBOAT1, MRPS18A, LRRIQ3, MAP3K20,
SYCN, CDK2AP1, MLXIPL, PCDHB2, SFRP2, GSDME, NFXL1, PRKD3, STX8, RPS11, PAM16, ATXN7L3, RAB11FIP5, RRP12, SLC35F6, GLS, SZT2, BTD, KCNA10, DCUN1D3, TRIM36, PFKM, CFAP298, GFUS, FBRS,
COIL, SPDYA, CXCL10, TAP1, CLTB, HCRTR1, PRKAR1A, TMEM117, MOSPD1, TYMS, TAAR2, PTPRR, UNC93A, ARHGEF10, POU4F1, HOXC6, TNFAIP6, PTTG1, CASS4, APOA5, ITGB1BP2, CD300LF, DDR1, PARVB, GPR108,
DTD1, C16orf78, DKK4, SIGMAR1, SLC33A2, SLIRP, AKAP12, TRAK1, DNAJC8, LIPE, OSTF1, C16orf86, GALNT4, NKPD1, NEK3, TULP1, KCNS3, ASTE1, PRMT3, GTF3C5, LIPI, ZBTB18, BRS3, ATP5PB, RABGAP1,
DET1, SYT13, TRIM28, SLC10A5, PAQR9, PUS7, LIG1, KCNA3, COL14A1, ZBTB7C, PURG, EPHX3, INO80D, BRD8, CPXCR1, FGFRL1, ODF2L, OSTC, GMFB, SLC1A7, STN1, RNF222, FSD1, HIGD2A, MAP6,
NR1H3, ACR, TMC4, ZNF408, CMBL, SBNO1, CLTA, TFB1M, TTC9, RAB2A, GORASP2, TMEM128, PRSS35, C1QBP, HEBP2, PFN2, DHRS1, PELO, C19orf53, CD302, NODAL, FARS2, EPPIN, RBCK1, TYMP,
RIGI, TRIOBP, BFSP1, TM9SF2, NMB, SMO, GBA1, DBH, LRRC73, SLC60A2, LRRC14, COMMD1, ZW10, CHRNA7, TMEM267, GEMIN5, HS3ST1, ARF4, RBM4B, WDR5B, ACAT2, LYNX1, TULP4, DPT, FBXO46,
SYNRG, ZNF24, CCT6A, PHACTR3, RERE, DRG1, CEP164, GNAT3, MICU3, CIMIP2B, DNAJB4, DCUN1D1, PFDN2, TANGO6, NRG4, PAX4, FADS3, DIO1, GLT1D1, GBE1, LAMA1, UBE2Q2

Low expression (744):
CCAR2, PDX1, SQOR, TJP2, VGLL2, C10orf53, ZNF334, SYNE2, CEMIP, TMEM245, CHRDL1, ELMO2, SLC25A18, ZNF43, CYP2C9, PIGL, NAA35, ARHGAP28, WNT3A, GPRC5C, WHR1, SDCCAG8, RNF135, DGKZ, FYCO1,
DNASE1L3, AMOTL2, OR56A3, EIF4EBP1, RMI1, CTSC, WNT2, DUSP23, OTUD6A, BANP, SIKE1, NCF2, CHRNA9, SLC17A9, PDE5A, CHP2, IFITM5, SELPLG, P2RX7, EGFR, ITGB2, OR10W1, UGT2A2, SIX5, ARSI,
SLC6A1, ZDHHC7, PSD2, FXR2, KDM5B, MYOG, SLC10A2, SOX18, CD44, SERTM1, MYT1L, HACL2, ZBTB22, ILK, ATP13A1, GPX8, ABHD13, ASRGL1, RGS13, SDHC, SVBP, SRSF7, CYP21A2, ZP1, GJC1,
KLK10, KATNAL1, OXNAD1, PCDHA6, HSD17B4, ESAM, HSPG2, FCSK, TEX56P, CYBA, MAP10, GPR3, DGAT2, ZKSCAN2, SLC71A2, RBM45, RP1L1, PGPEP1, RLN1, C9orf152, PTHLH, SMOX, CERS3, TEX9, CCDC158,
CCIN, TM4SF20, BPIFA2, MTMR4, VASH1, HMG20A, GATC, MEGF10, MYNN, EPS8L2, LRRTM1, SERPINB4, WTIP, TMEM63C, IFFO2, IFRD2, RELL1, ANO1, KAT2A, FBXO4, SLC22A1, TLX1, TBC1D20, INPP1, PTPN6,
GALNT5, PLAGL1, NEURL3, SDHAF3, STXBP4, TNNC1, WFIKKN2, ZNF416, ARHGEF7, ESPNL, KLF4, CNTROB, PAX3, ITGB8, PCDHGA8, UGT2A1, KIRREL3, ZNF426, F2RL1, CPSF7, TAFA3, TBC1D10A, NHLH2, SPINK1, CA5A,
VTN, MICAL1, ECT2, SP3, RSBN1, EGFL7, FAM110C, APOLD1, MND1, P2RX1, NKAIN4, RNF141, OR2T1, STIL, SESN2, FAM47A, NFKBIL1, GAL3ST3, BCAR3, CASP8, HNRNPH3, CLPS, UNC13B, DHRS7B, PES1,
SIX6, C1QA, TUBGCP5, CYP7B1, OPN1LW, MMP14, EFCAB5, ACVRL1, FADD, ELK4, ASTL, DNAAF3, S1PR3, ELP6, SETDB1, FAM107A, KCNK15, NOP2, ZSCAN5B, NXPE4, PPAT, PTPRA, SLC6A20, C1orf54, PLD4,
API5, PLEC, DIS3L2, PCK1, KRT79, SNX24, VSIG2, CHMP6, GTSF1, MVP, NOS2, CD300A, TRPM8, SHTN1, SLC11A1, UBTD2, SRSF6, FAM133B, TECRL, IL38, KCNJ9, ABL1, RPL11, USP2, ACOX1,
SNAI1, TVP23B, POLR2K, UBP1, COMMD7, SAXO5, ACAD10, PRPF6, CHD3, XRCC2, FKBP10, ADNP2, UGGT2, HEY2, TSKU, AIRIM, TRPV4, RHPN1, MPV17L2, EXOSC10, PAWR, CHRAC1, ITGB7, CIRSR, SPATA2,
AFAP1L1, NSMCE4A, ARHGEF6, CD38, ITPA, TYROBP, PPFIBP1, AGXT, LAPTM5, LACC1, SIRAL2, TREM2, TEKT5, MXD4, NUDT11, SLC16A11, SMYD5, C4orf17, ARHGEF5, DCAKD, SAP130, SLMAP, POMGNT1, DOCK3, CNOT9,
EPB41L2, GARRE1, CERT1, TRPA1, RTN4, CLNK, KIF16B, ZNF12, GKN1, CALCRL, PRSS57, METTL25B, JAZF1, SOX8, MACROH2A1, POFUT3, SPG21, DNAJC4, PDE10A, MBIP, GPR50, RNASE12, CLK4, NUCKS1, APBB1IP,
TRIM45, NME6, CHRNB2, IFT38, KPTN, C1QC, FAM32A, KCNF1, GABRA1, DHX16, KREMEN1, EXOC3L4, SORCS3, SASH3, BTBD7, SPTBN1, OAF, HMGN1, COCH, IL1RN, SEC61A1, SERTAD3, FBLN2, ARIH2, DMRTB1,
DSG1, RICTOR, A3GALT2, VSIR, YTHDF3, KMT5B, ZNF91, CAVIN3, UNC45A, LOC81691, NPHS2, USH2A, PCDHGA1, NCOA1, NDUFAF3, TFCP2L1, TBC1D13, RHPN2, DDX3X, ANGPTL7, CUL2, SLC26A1, KIF27, CTDSP2, ARID4A,
FGF2, ZDHHC14, HNRNPU, HNRNPL, RNASE13, RARS2, ZHX2, DPEP2, MAFF, MFSD2A, FNDC9, TNRC6B, DOCK5, SENP2, ARHGAP1, CCDC178, OSBPL11, DNASE1, PLCL2, GRIA2, MAN1A2, LRRC8B, GNB4, COQ9, ATP6V0A2,
SPMAP1, SLC2A2, TEX38, HGF, LRATD2, MED17, LARGE2, MOV10, DCLRE1A, SYNE4, EIF2AK2, NYAP2, MFAP3, CABIN1, CKAP2, FGF7, MMP25, RTTN, ZNF605, UBL4B, H2BC17, ZFP64, BARHL2, ST8SIA6, BCLAF1,
NFIX, NADK2, BST1, ART1, HNRNPH1, WNT5B, CDPF1, H2AZ2, PKDREJ, OVGP1, GAMT, AP4E1, RNASEL, HIF3A, RPGR, DDAH1, ZNF189, MYOD1, TMEM68, DPY19L3, ITPRIPL2, SLC1A3, NUDT16L1, PTPN21, C1orf185,
RDH10, PITPNM2, GPBP1, SOBP, DUOX1, CNOT3, NUP210L, OLFML3, SPAG5, NR2F1, TTC23L, VPS52, CCL5, C7orf25, ZNF280B, BLK, MYF6, ATF7IP, TRAIP, RPP25L, CES3, MYCL, LCN2, PPARA, ALDH4A1,
CCN5, ARCN1, IL20RB, RNF24, POLA2, PCED1B, NEMP2, DXO, FBXL7, SLC46A2, TCP11X2, GMNC, EEF1D, ABCC4, TRMT2A, FLCN, NR4A3, SETD4, LZIC, PRND, LAMP3, EFCAB9, ZNF664, KDM3A, QSOX2,
DCTN1, RHOU, GPR132, NUP214, DEUP1, AGBL5, PRKG1, ALAS1, POGK, SERGEF, RFX4, BGN, GNG5, SACK1C, TMEM229A, ZNF569, TRIT1, TSPAN15, ALX4, EEF1G, MED21, DAPK1, ALDH3A2, DCLK2, CIMIP5,
THRAP3, NDEL1, METAP2, HSD11B1, PCMTD2, PTPRC, SMARCD1, KRT14, LTBP1, GDPD4, DNAI4, OR5AR1, SCIN, NCOR1, USP4, C5orf46, MRPL38, PHPT1, KLHL30, STUM, ZSWIM3, CLIC1, DDX41, EPYC, TMEM47,
BLOC1S3, FLI1, PRDX6, CLVS1, CCNYL1, HABP2, DBX2, FBXO25, LNX2, LYSMD4, CCDC28A, PLAT, TSPYL1, CKAP4, SAMD14, FOXO3, MAFB, ERLEC1, WWTR1, MMP12, CDH19, OR52H1, COBLL1, PHACTR2, POLE,
NAAA, CCDC177, IL12A, GTPBP10, FERMT2, UCN, NOB1, LZTR1, SENP3, FZD3, ZEB2, SLC2A12, DCTN6, PRAP1, EIF3C, ZNF717, ANKRD42, GBX1, BMP1, MINDY4, MUC6, NR2F2, CEP128, TRIM6, UGT1A1,
PLEKHG6, TAF6L, USP24, ITGAV, CSTF3, CDK5R2, SH3PXD2B, CDH12, CPOX, BDH2, EXD2, ROM1, PHC1, BNC1, SRD5A2, PPEF1, PCDHGB6, FYN, ADGRA1, NAGPA, MCL1, PEX11G, RMP64, ELK3, UTP11,
SCLY, KDELR1, SSTR1, MID1IP1, ARFGAP3, GRIN2B, CFB, FAM81A, PPP1R16B, CLEC1B, SH2B1, LRP1, ARGLU1, TSPAN33, TMEM108, CXCL6, SLC27A1, PER2, SLC29A3, RASIP1, INTS14, ANAPC16, ITGAD, TMEM202, NONO,
PTBP1, THPO, PCED1A, SRPX2, ADGRL3, PDSS1, FOXJ2, NME7, SEMA4C, RRS1, RBM10, TMEM82, CCDC60, DNAH12, TIAL1, BHLHE40, ID1, LARS1, CTSF, CLIP2, PSMC3IP, WDR5, PABIR1, CSNK2A1, CHRND,
TRIM40, EMSY, CACNG1, RETREG2, MMP10, PRKCQ, PGLS, IDE, DERL1, RGS20, CDK17, CHN2, AMHR2, KCNK16, TUT4, ZC3H4, CDK19, DCLRE1C, MPRIP, DNTT, APIP, GAPVD1, KLK5, CD47, ZBTB33,
CAPG, IL25, SDK2, WDR17, RHOH, SH3KBP1, CDX1, TMEM212, ATAT1, AIDA, MPV17L, KLHL22, ZFP57, FPR2, BBS9, NEU3, EFNB1, ARL5C, DHRS4, SHISA7, SLC4A4, DNMBP, KLHL42, PIK3R2, PSMD14,
TTYH1, CUL1, ZFP36L1, C1QTNF4, CYLD, GKN2, MATR3, IGF2, MAK, RUMY1, SLC16A13, ZNF316, OSBPL3, ANGEL1, TOX, CDC27, CHD8, KANSL1, RASSF10, PIGS, VOPP1, NT5DC2, SLC7A11, SH3RF2, DERL2,
NOTO, C16orf90, CILK1, TRIL, PLIN5, PPP3CB, GGA1, GAPT, ACO1, SH3GL3, HOXC9, TAFA2, FAM20B, MLF2, PSMD3, SOX2, SFMBT1, COLGALT1, TBC1D8
